# congenital disorder of glycosylation Iw

Organism: Xenopus tropicalis
Source: Alliance of Genome Resources disease annotations
Evidence codes: IEA electronic annotation

A congenital disorder of glycosylation I that is characterized by developmental delay, intellectual disability, failure to thrive, hypotonia and seizures and has material basis in homozygous mutation in the STT3A gene on chromosome 11q24.

Associated genes (2):
- stt3a (STT3A, subunit of the oligosaccharyltransferase complex (catalytic)): implicated via orthology, IEA based on STT3 (Sce), STT3A (Hsa)
- stt3b (STT3B, catalytic subunit of the oligosaccharyltransferase complex): implicated via orthology, IEA based on STT3 (Sce)

Identifier: DOID:0080572
Synonyms: CDG1W; CDG Iw; CDGIw; CDG syndrome type Iw; congenital disorder of glycosylation 1w; congenital disorder of glycosylation type 1W
Parent terms: is a congenital disorder of glycosylation type I; is a autosomal recessive disease
